Relations of Homo sapiens OR6C3 in MSigDB transcription factor motif sets, through Pathway Commons

OR6C3 has its expression controlled by CEBPA.